T-Lymphocytopenia
Rattus norvegicus, Rat Genome Database disease ontology annotations

Identifier: DOID:9008671
Parent terms: is a lymphopenia
Child terms with annotated genes: idiopathic CD4-positive T-lymphocytopenia (1); T-CELL LYMPHOPENIA, INFANTILE, WITH OR WITHOUT NAIL DYSTROPHY, AUTOSOMAL DOMINANT (1); Alpha/Beta T-Cell Lymphopenia with Gamma/Delta T-Cell Expansion, Severe Cytomegalovirus Infection, and Autoimmunity (1)
Evidence codes: IAGP association of genotype and phenotype; ISO sequence orthology

Genes annotated directly (3):
- Stat5b (signal transducer and activator of transcription 5B): ISO from CTD PMID:17030597
- Themis (thymocyte selection associated): IAGP PMID:22275874
- Themis<m1Adej>: IAGP PMID:22275874

Further genes annotated to more specific terms (3):
Foxn1, Rag1, Unc119
